Organism: Homo sapiens
Source: Gene Ontology annotations
Aspect: biological process
Evidence codes: IEA electronic annotation

Genes annotated directly (1):
- ST3GAL1 (ST3 beta-galactoside alpha-2,3-sialyltransferase 1): involved in, IEA

GO term: memory B cell differentiation
The process in which a B cell acquires the specialized features of a memory B cell. Memory B cells are cells that can respond rapidly to antigen re-exposure by production of high-affinity antibody.
Identifier: GO:0002319
Synonyms: memory B lymphocyte differentiation; memory B-cell differentiation; memory B-lymphocyte differentiation
Parent terms: is a mature B cell differentiation involved in immune response; is a immunological memory formation process
